Cornea epithelial cells, Eye
Homo sapiens, ScType database

Tissue: Eye

Expressed markers (2):
- KLF6 (KLF transcription factor 6)
- KRT3 (keratin 3)
